Organism: Homo sapiens
Source: miEAA, miRTarBase mature

microRNAs (21):
hsa-miR-7844-5p, hsa-miR-192-5p, hsa-miR-302b-3p, hsa-miR-302c-3p, hsa-miR-4744, hsa-miR-374c-3p, hsa-miR-520d-3p, hsa-miR-302d-3p, hsa-miR-373-3p, hsa-miR-3133, hsa-miR-520e-3p, hsa-miR-520a-3p, hsa-miR-186-5p, hsa-miR-372-3p, hsa-miR-339-5p, hsa-miR-520c-3p, hsa-miR-302a-3p, hsa-miR-302e, hsa-miR-215-5p, hsa-miR-33a-3p, hsa-miR-520b-3p

microRNA set: DLGAP5
